Set: Ribosome Disassembly (GO:0032790)
Species: Homo sapiens
Database: Enrichr library GO Biological Process 2026
Set type: genes annotated to a Gene Ontology biological process
Resource: http://www.geneontology.org/

Genes (43):
- ABCE1 (ATP binding cassette subfamily E member 1)
- ANKZF1 (ankyrin repeat and zinc finger peptidyl tRNA hydrolase 1)
- ASCC2 (activating signal cointegrator 1 complex subunit 2)
- ASCC3 (activating signal cointegrator 1 complex subunit 3)
- CDK5RAP3 (CDK5 regulatory subunit associated protein 3)
- CUL2 (cullin 2)
- DDRGK1 (DDRGK domain containing 1)
- DENR (density regulated re-initiation and release factor)
- EIF2D (eukaryotic translation initiation factor 2D)
- EIF4E2 (eukaryotic translation initiation factor 4E family member 2)
- ELAC1 (elaC ribonuclease Z 1)
- GCN1 (GCN1 activator of EIF2AK4)
- GFM2 (GTP dependent ribosome recycling factor mitochondrial GFM2)
- GIGYF2 (GRB10 interacting GYF protein 2)
- HBS1L (HBS1 like translational GTPase)
- KLHDC10 (kelch domain containing 10)
- LTN1 (listerin E3 ubiquitin protein ligase 1)
- MCTS1 (MCTS1 re-initiation and release factor)
- MRRF (mitochondrial ribosome recycling factor)
- MTIF2 (mitochondrial translational initiation factor 2)
- MTIF3 (mitochondrial translational initiation factor 3)
- NEMF (nuclear export mediator factor)
- NPLOC4 (NPL4 homolog, ubiquitin recognition factor)
- PELO (pelota mRNA surveillance and ribosome rescue factor)
- PTRH1 (peptidyl-tRNA hydrolase 1 homolog)
- RACK1 (receptor for activated C kinase 1)
- RCHY1 (ring finger and CHY zinc finger domain containing 1)
- RNF10 (ring finger protein 10)
- RNF14 (ring finger protein 14)
- RNF25 (ring finger protein 25)
- SAYSD1 (SAYSVFN motif domain containing 1)
- SKIC2 (SKI2 subunit of superkiller complex)
- SKIC3 (SKI3 subunit of superkiller complex)
- SKIC8 (SKI8 subunit of superkiller complex)
- TCF25 (TCF25 ribosome quality control complex subunit)
- TRIP4 (thyroid hormone receptor interactor 4)
- TRNT1 (tRNA nucleotidyl transferase 1)
- UFD1 (ubiquitin recognition factor in ER associated degradation 1)
- UFL1 (UFM1 specific ligase 1)
- UFSP2 (UFM1 specific peptidase 2)
- USP10 (ubiquitin specific peptidase 10)
- VCP (valosin containing protein)
- ZNF598 (zinc finger protein 598, E3 ubiquitin ligase)
